Gene list: Silent Myocardial Ischemia
Species: Homo sapiens
Database: Harmonizome dataset DisGeNET Gene-Disease Associations
Link: https://www.disgenet.org/browser/0/1/0/C0340291
Set type: disease
Association: gene-disease associations curated from genetic association studies
Measurement: genetic association by data aggregation from genome-wide association and other genetic association studies

Genes (9):
TGFB1, ADRA2B, PLXNA2, IL38, APOE, IL1RN, IL1B, ACE, IL10
